Organism: Saccharomyces cerevisiae
Source: YeastEnrichr library GO Biological Process 2018
Set type: genes annotated to a Gene Ontology biological process

Genes (66):
- AFG3 (AAA family ATPase AFG3)
- ASK10 (Ask10p)
- ATG10 (E2-like conjugating enzyme)
- ATG15 (triglyceride lipase ATG15)
- ATG18 (phosphoinositide binding protein ATG18)
- ATP23 (putative metalloprotease)
- CDC28 (cyclin-dependent serine/threonine-protein kinase CDC28)
- CIC1 (Cic1p)
- CPR1 (peptidylprolyl isomerase CPR1)
- DOM34 (ribosome dissociation factor DOM34)
- ENV11 (Env11p)
- ENV7 (putative serine/threonine protein kinase ENV7)
- ENV9 (Env9p)
- HBS1 (ribosome dissociation factor GTPase HBS1)
- HSL1 (protein kinase HSL1)
- HSL7 (protein arginine N-methyltransferase)
- HUB1 (ubiquitin-like protein HUB1)
- MCK1 (serine/threonine/tyrosine protein kinase MCK1)
- MRP10 (mitochondrial 37S ribosomal protein mS37 MRP10)
- MRPL11 (mitochondrial 54S ribosomal protein uL10m MRPL11)
- MRPL27 (mitochondrial 54S ribosomal protein mL41 MRPL27)
- MRPL40 (mitochondrial 54S ribosomal protein uL24m MRPL40)
- MRPS12 (mitochondrial 37S ribosomal protein uS12m MRPS12)
- MRPS18 (mitochondrial 37S ribosomal protein uS11m MRPS18)
- NHP2 (snoRNA-binding protein NHP2)
- NTA1 (amidase)
- PCP1 (rhomboid protease PCP1)
- PEP4 (proteinase A)
- PLM2 (Plm2p)
- RLP24 (ATPase-activating ribosome biosynthesis protein)
- RPL1A (60S ribosomal protein uL1 RPL1A)
- RPL1B (60S ribosomal protein uL1 RPL1B)
- RPL24A (60S ribosomal protein eL24 RPL24A)
- RPL24B (60S ribosomal protein eL24 RPL24B)
- RPL8A (60S ribosomal protein eL8 RPL8A)
- RPL8B (60S ribosomal protein eL8 RPL8B)
- RPS0A (40S ribosomal protein uS2 RPS0A)
- RPS0B (40S ribosomal protein uS2 RPS0B)
- RPS14A (40S ribosomal protein uS11 RPS14A)
- RPS14B (40S ribosomal protein uS11 RPS14B)
- RPS23A (40S ribosomal protein uS12 RPS23A)
- RPS23B (40S ribosomal protein uS12 RPS23B)
- RPS4A (40S ribosomal protein eS4 RPS4A)
- RPS4B (40S ribosomal protein eS4 RPS4B)
- RPS5 (40S ribosomal protein uS7 RPS5)
- RRF1 (Rrf1p)
- RSM7 (mitochondrial 37S ribosomal protein uS7m RSM7)
- SEC11 (signal peptidase complex catalytic subunit SEC11)
- SKI7 (Ski7p)
- SKP2 (putative SCF ubiquitin ligase complex subunit SKP2)
- SNA2 (Sna2p)
- SNA3 (Sna3p)
- SNU13 (RNA binding protein SNU13)
- SPC1 (signal peptidase complex subunit SPC1)
- SPC2 (signal peptidase complex subunit SPC2)
- SPC3 (signal peptidase complex subunit SPC3)
- SUP35 (translation termination factor GTPase eRF3)
- TEF2 (translation elongation factor EF-1 alpha)
- TOS4 (Tos4p)
- UTP30 (Utp30p)
- VMA1 (H(+)-transporting V1 sector ATPase subunit A)
- VPS41 (Vps41p)
- YCL001W-A (uncharacterized protein)
- YCL001W-B (uncharacterized protein)
- YPF1 (aspartic endopeptidase)
- YTA12 (m-AAA protease subunit YTA12)

Gene list: cellular protein metabolic process (GO:0044267)
